Disease: juvenile sialidosis type 2
Species: Homo sapiens
Database: GenCC gene-disease validity submissions
Identifier: MONDO:0019681

Genes (1):
- NEU1 (neuraminidase 1): supportive (autosomal recessive, Orphanet) PMID:19568825
